Organism: Homo sapiens
Source: LncTarD

Positively regulated targets (2):
- TOP2A (DNA topoisomerase II alpha): Prostate cancer, cell metastasis(+);cell growth(+); Colorectal cancer, transcriptional regulation, chemoresistance(+);cell growth(+);cell migration(+); PMID 33564266, 32358485
- CBX4 (chromobox 4): Prostate cancer, interact with protein, cell metastasis(+);cell growth(+); PMID 33564266

Regulator (lncRNA or gene): RAMS11 (long independently transcribed non-coding RNA 1564)
